Organism: Bos taurus
Source: Gene Ontology annotations
Aspect: biological process
Evidence codes: IEA electronic annotation

Genes annotated directly (3):
- FLCN (folliculin): involved in, IEA
- FNIP1 (folliculin interacting protein 1): involved in, IEA
- MTOR (mechanistic target of rapamycin kinase): involved in, IEA

GO term: negative regulation of lysosome organization
Any process that stops, prevents or reduces the frequency, rate or extent of lysosome organization.
Identifier: GO:1905672
Synonyms: down regulation of lysosome organisation; down regulation of lysosome organization; down-regulation of lysosome organisation; down-regulation of lysosome organization; downregulation of lysosome organisation; downregulation of lysosome organization
Parent terms: is a negative regulation of organelle organization; is a regulation of lysosome organization
Regulates: negatively regulates lysosome organization
